Organism: Arabidopsis thaliana
Source: Gene Ontology annotations
Aspect: cellular component
Evidence codes: IBA biological aspect of ancestor; IDA direct assay; IEA electronic annotation; ISS sequence or structural similarity; TAS traceable author statement

Genes annotated directly (12):
- ABIL3 (ABL interactor-like protein 3): located in, IDA PMID:20345606
- AFH14 (Formin Homology 14): located in, IDA PMID:31948069
- AT1G11160 (Transducin/WD40 repeat-like superfamily protein): located in, IDA PMID:28978669; IEA
- AT5G08390 (Transducin/WD40 repeat-like superfamily protein): located in, IDA PMID:28978669; IEA
- AT5G23430 (Transducin/WD40 repeat-like superfamily protein): located in, IDA PMID:28978669; IEA
- AT5G58160 (actin binding protein): is active in, IBA | located in, IDA PMID:31948069
- DWA3 (Transducin/WD40 repeat-like superfamily protein): located in, IDA PMID:28978669; IEA
- ERH3 (P-loop containing nucleoside triphosphate hydrolases superfamily protein): located in, IDA PMID:28978669
- MPB2C (movement protein binding protein 2C): is active in, IBA | located in, IDA PMID:17965274; IDA PMID:19074626
- PLDDELTA (phospholipase D delta): colocalizes with, TAS PMID:14508007
- STM (KNOX/ELK homeobox transcription factor): located in, IDA PMID:17965274
- TUB6 (beta-6 tubulin): located in, ISS PMID:1498609

Genes annotated directly: is active in, IBA (16):
TTN5, AT3G10310, AT2G22610, KIS, KAC1, AT1G63640, AT1G73860, AT1G72250, ATK4, AT2G47500, AT1G18410, AT1G09170, KAC2, AT5G41310, KP1, AT5G22320

Genes annotated directly: located in, IEA (7):
KINESIN-13A AT1G20570 TON1A AT3G43610 emb1427 GCP4 TON1B

Further genes annotated to more specific terms (285):
ADL6, AIR9, AN, APC2, AR791, ARAC1, ARC5, ARK2, ARK3, ARLA1A, ARLA1B, ARLA1C, ARLA1D, AT1G07120, AT1G08760, AT1G15940, AT1G18550, AT1G19835, AT1G20060, AT1G21730, AT1G21810, AT1G23220, AT1G23790, AT1G27210, AT1G27850,
AT1G44120, AT1G48280, AT1G50890, AT1G52191, AT1G52245, AT1G54385, AT1G54460, AT1G55550, AT1G59850, AT1G61000, AT1G64300, AT1G65010, AT1G69400, AT1G70340, AT1G70950, AT1G77460, AT2G07170, AT2G18876, AT2G20616, AT2G21380, AT2G21980, AT2G24970, AT2G25480, AT2G28620, AT2G29590,
AT2G31920, AT2G35880, AT2G36200, AT2G37070, AT2G37420, AT2G38160, AT2G40070, AT2G42230, AT2G43990, AT2G45500, AT3G01015, AT3G01450, AT3G02400, AT3G02930, AT3G03970, AT3G05270, AT3G08670, AT3G09000, AT3G10180, AT3G12020, AT3G14170, AT3G15220, AT3G16060, AT3G16120, AT3G16175,
AT3G18530, AT3G19610, AT3G20150, AT3G23090, AT3G44050, AT3G45850, AT3G49650, AT3G51540, AT3G53320, AT3G57890, AT3G57910, AT3G60660, AT3G63480, AT4G11990, AT4G13370, AT4G14330, AT4G14490, AT4G15830, AT4G15930, AT4G18570, AT4G21820, AT4G22860, AT4G27360, AT4G27595, AT4G31880,
AT4G32330, AT4G39050, AT5G01280, AT5G02370, AT5G06670, AT5G07170, AT5G12150, AT5G14790, AT5G15510, AT5G16730, AT5G17410, AT5G18700, AT5G19390, AT5G20110, AT5G23910, AT5G27550, AT5G27950, AT5G37478, AT5G44270, AT5G57410, AT5G60930, AT5G62240, AT5G62580, AT5G67620, ATK1,
ATK2, ATK3, ATK5, ATMAP65-6, ATN, ATZW10, AUG1, AUG2, AUG3, AUG4, AUG5, AUG6, AUG7, AUR1, AUR2, AUR3, BUB3.1, BUB3.2, BUBR1, CAM2, CCP1, CDC2, CDC48, CEN2, CESA6,
CKL6, CLASP, CSI1, CUL1, DL1, DL1B, DL1C, DL1D, DL1E, DL3, DRP3A, DRP3B, DRP4C, DRP5A, EB1a, EB1B, EB1C, EDA34, EDE1, EMB2804, ESP, FASS, FH6, FRA1, FTSZ1-1,
GCP2, GIP1, GIP2, HBT, IQD1, IQD13, IQD14, IQD16, iqd2, iqd21, IQD28, IQD29, IQD3, IQD30, IQD31, iqd32, Iqd4, IQD5, IQD6, IQD7, iqd8, KICP-02, KINESIN-12B, KLCR1, KLCR2,
KLCR3, LNG1, LNG2, MAD1, MAD2, MAP18, MAP65-1, MAP65-2, MAP65-4, MAP65-5, MAP65-7, MAP65-8, MAP65-9, MAP70-1, MAP70-2, MAP70-3, MAP70-4, MAPKKK6, MAPKKK7, MOR1, MPK6, MPS1, MRH2, MYB3R-4, NEDD1,
NEK5, NEK6, Nek7, PAD1, PAKRP1, PCAP1, PLE, PRF1, QQT1, QQT2, QWRF2, QWRF3, QWRF4, QWRF6, QWRF7, QWRF8, QWRF9, RAC3, RAD51D, RANGAP1, RANGAP2, REN1, RIC1, RIP2, RIP3,
ROP1, SCO3, SKP1, SP1L1, SP1L2, SP1L3, SP1L4, SP1L5, SPC98, SPR1, SUN2, TOR1, TPX2, TRM6, TRM7, TTN7, TUA1, TUA2, TUA3, TUA4, TUA5, TUA6, TUB1, TUB2, TUB3,
TUB4, TUB5, TUB7, TUB8, TUB9, TUBG1, WDL1, WVD2, WYR, ZWI

GO term: microtubule cytoskeleton
The part of the cytoskeleton (the internal framework of a cell) composed of microtubules and associated proteins.
Identifier: GO:0015630
Parent terms: is a cytoskeleton
Child terms with annotated genes: microtubule organizing center (26); spindle (111); microtubule (208); microtubule associated complex (67); preprophase band (30); cortical microtubule cytoskeleton (71)
